# miR-145-5p

Organism: Homo sapiens
Source: TargetScan Human 7.2
Method: predicted from conserved seed matches in 3' UTRs; 8mer sites are usually the strongest, then 7mer-m8 and 7mer-A1

Predicted targets whose best site is 3comp (2):
ATP6V0B CSRNP2

Predicted targets whose best site is 7mer-a1 (224):
ABCC1, ABI2, AC005726.1, AC023590.1, ACHE, ADGRD1, AFF3, AKIRIN2, AL354993.1, ANGEL2, ANKFY1, ANTXR2, APH1A, ARFGEF1, ARHGAP12, ARHGAP21, ARHGAP29, ARID2, ASB14, ATOSA, ATP1A2, ATRX, AUTS2, BICC1, BRWD3,
BTG1, CABLES1, CABP7, CACNB2, CASTOR2, CCDC120, CCN1, CCND2, CCNG2, CCZ1, CCZ1B, CD28, CECR2, CELSR1, CIRBP, CLIP1, CNOT6L, CNTN4, COLQ, COX4I1, CRIM1, CRYBB3, CTNNA2, CYB561, DCUN1D1,
DDI2, DDX17, DDX6, DHX15, DIP2A, DLC1, DNAJA3, DSCAM, DUT, DYRK1B, E2F3, ECE1, ELF2, ERMP1, ETS1, ETS2, FAM107B, FANCA, FER, FGF10, FXR1, FZD4, GABBR2, GIT1, GJA5,
GMFB, GNB1, GPRC5A, GSDMA, GSTO2, HCN1, HDLBP, HECTD1, HIPK3, HOXA5, HOXB6, IKZF2, IKZF3, IPO7, IPPK, KANK2, KCNC2, KCNJ6, KIAA0319L, KIAA1958, KIF3A, KIFAP3, KLF4, KLHDC10, KLHL6,
KPNB1, LARP4, LMNB2, MAP3K1, MAP3K11, MAP3K5, MAPK4, MBD2, MDFI, MEIS1, MGAT4B, MICAL3, MIER3, MOB3B, MYCN, MYL12A, N4BP2L1, NAA40, NBEAL1, NCALD, NCSTN, NECTIN1, NEGR1, NFIB, NINL,
NTNG1, OGT, P3H2, P4HA1, PAK4, PAOX, PARVA, PAX3, PAXBP1, PCYOX1, PCYT1B, PDE3A, PDE7A, PHACTR4, PHB2, PHF20, PI4K2B, PKN2, PLXNA2, PLXND1, PMP22, PODXL, POGK, PPM1D, PPP1R9A,
PRDM1, PSEN1, PTPN12, PTPN3, RAB21, RAB5C, RASSF2, RBM23, RBM3, ROCK1, RPP14, SAMD5, SCARB1, SENP7, SET, SLC12A6, SLC16A2, SLC35B3, SLC35D1, SLC35E1, SLC4A4, SMAD1, SMCHD1, SNTB1, SOS2,
SP1, SP3, SRGAP3, SRRD, STC1, STIM2, STK38L, STMP1, STX16, SUCO, SULF2, SUN1, TENM2, TERF2, TET2, TFRC, THUMPD3, TLN1, TMEM123, TMEM135, TMEM63B, TMOD3, TNFSF12-TNFSF13, TNFSF13, TPT1,
TRAPPC10, TRIM44, TSHZ2, TSKU, TSPAN6, UBALD2, UBE2W, USP37, VGLL2, VPS26A, WNT8B, XYLT1, YWHAG, ZBTB8A, ZCCHC2, ZEB2, ZFPM2, ZFYVE1, ZHX2, ZNF446, ZNF512B, ZNF516, ZNF521, ZNRF2

Predicted targets whose best site is 7mer-m8 (278):
ABCA1, ACER2, ACTR3, ACVR1B, ACVR2A, ADAMTS2, ADAMTS5, AGPAT3, AIFM1, AKAP12, AKIRIN1, ALDH6A1, AMOTL2, ANKRD52, AP3S1, APH1B, APPBP2, AQR, ARHGAP24, ARHGAP26, ARHGAP28, ARHGAP32, ARIH1, ARPC5, ASGR1,
ATAD2B, ATP1B4, ATXN7L1, ATXN7L3, BAZ2A, BBOF1, BLOC1S2, BSN, BTD, C1orf220, C1QL4, CA12, CALU, CAMK1D, CAPRIN1, CARMIL1, CBFB, CCDC80, CCNL1, CCR7, CDC37L1, CDC73, CDCA3, CDH2, CFL2,
CISD2, CLMN, COL4A3, CPEB1, CPEB3, CREBRF, CRK, CSMD3, CSTF3, CTNND1, CUL5, DAG1, DAGLA, DDX46, DDX49, DENND5B, DERL2, DLG4, DOK6, DPY19L4, DPYSL2, DRGX, ECHDC1, EEA1, EEF1AKMT3,
EEF2K, EFNA1, EFNA4-EFNA3, EIF4A2, EIF4B, EIF4E3, EIF4EBP2, ELAVL4, ELK3, EPC1, EPN1, ERBB3, ERLIN1, EYA3, FAM47E-STBD1, FAXC, FBXO34, FBXO45, FGF14, FMNL2, FN1, FNDC3A, FNDC3B, FOXO1, FRS2,
FRYL, FUT9, GABARAPL2, GCLM, GDNF, GDPD5, GK5, GOLM2, GPBP1, GPHN, GTPBP8, HAPSTR1, HELLS, HEPHL1, HLTF, HOXA9, HOXC11, HTATSF1, HYCC1, IGF1R, INHBB, INO80, IPMK, KCNA1, KCNB1,
KCNH1, KCNJ12, KCNN3, KDM6A, KLHL15, LANCL3, LARP4B, LDB1, LENG8, LHFPL2, LMBR1L, LMBRD2, LOX, LRRC40, MAF, MAP3K3, MAP3K7CL, MAP4K2, MAP4K4, MDFIC, MED13, MMP19, MOSMO, MPZL1, MRGBP,
MRPL17, MSI2, MTF1, MTUS1, MTX3, MYO6, NAA25, NEDD4L, NFE2L1, NFIA, NINJ1, NLGN1, NRARP, NRIP3, NUCKS1, NUDT21, NUDT3, NUDT4, NWD1, ORC2, OS9, OTUD7B, PAFAH1B2, PANK3, PAQR9,
PBX3, PCBP2, PCDHB16, PDE7B, PEG10, PGM3, PHF21A, PHLDB2, PHRF1, PLA2G4A, PLAGL2, POTED, POTEF, POTEI, PPIP5K2, PRKD2, PRR14L, PSD3, PURA, RAB18, RABL3, RAPGEF2, RASA1, RASAL2, RBM20,
RBPMS, RBPMS2, RCAN1, RILPL1, RIN2, RMI2, RNF216, RORB, RPS6KA3, RPS6KA6, SBF2, SEL1L3, SELENOI, SENP1, SENP2, SERPINE1, SESN3, SFXN1, SH2B3, SH3BGRL2, SH3BP1, SKOR1, SLC1A2, SLC25A11, SLC25A25,
SLC25A30, SLC25A36, SLC4A5, SMAD2, SMAD4, SMARCA5, SMCR8, SMTNL2, SNX15, SOX11, SP8, SPATS2, SPTY2D1, SSBP3, ST3GAL6, STK25, TAGLN2, TBPL1, TBX15, TEX56P, TLN2, TMEM178A, TMEM255A, TMOD1, TOMM40,
TOMM40L, TPM4, TRIM13, TRIO, TSPYL4, TYRO3, UBASH3A, UBN2, UBTF, UGCG, USP13, USP46, UTY, VAMP4, VGLL4, WNT2B, WWC2, ZBTB10, ZBTB20, ZBTB43, ZBTB6, ZC2HC1C, ZDHHC8, ZFHX2, ZFHX4,
ZNF395, ZNF423, ZSWIM6

Predicted targets whose best site is 8mer (403):
AARS1, ABCE1, ABHD17B, ABHD17C, ABLIM2, ABR, ABRACL, ACSL4, ACTB, ACTG1, ADAM17, ADAM19, ADCYAP1, ADD3, ADNP, ADPGK, ADRA2B, AGFG1, AGMO, AKAP9, AKT3, ALKBH1, ANGPT2, ANKRD28, ANO6,
AP1G1, AP2B1, APPL1, ARAP2, AREL1, ARF6, ARHGAP6, ARHGEF12, ARL11, ARL5B, ARL6IP5, ASAP2, ASPHD2, ATF1, ATP11AUN, ATXN2, BACH2, BCR, BEX3, BIRC2, BLOC1S6, BMP3, BRCC3, BRI3BP, BTF3L4,
C5orf15, CABP1, CACHD1, CACNA1D, CADM1, CAMK2D, CAMKK1, CAMSAP2, CAPZB, CASP10, CASZ1, CAV2, CC2D1B, CC2D2B, CCDC107, CCDC149, CCDC25, CCDC62, CD40, CDK6, CDR2L, CFAP91, CFTR, CHP1, CITED2,
CLCN3, CLEC16A, CLINT1, CLSTN2, CORO2B, COXFA4, CPEB4, CPSF6, CREB5, CRISPLD2, CRKL, CRNKL1, CRTC1, CTNNBIP1, DAB2, DACH1, DAW1, DENND4B, DLX6, DNAL1, DNMT3A, DOCK9, DPH5, DRG1, DST,
DUOXA1, DUSP6, DYNLT5, DYRK1A, EBF1, EBF3, EFNB3, EIF2AK2, EIF3J, ELK4, ELMO1, ENHO, ENTREP2, EPB41L4A, EPB41L5, EPS15, ERBB4, ERF, ERG, ERN1, ERP44, ESCO2, ETNK1, EXOC2, EXOC5,
EXOC8, EXT1, EYA4, FAHD2A, FAM135A, FAM174B, FBXL3, FBXO28, FBXO40, FGD6, FGF5, FKBP3, FLI1, FLJ00104, FLNB, FLRT1, FLT1, FREM1, FSCN1, FUS, FYN, G3BP1, GABARAPL1, GALNT1, GAREM1,
GARRE1, GCC2, GFRA1, GGT7, GIGYF1, GINS2, GJB7, GLIS1, GLIS3, GOPC, GPR137C, GRB10, GXYLT1, H2AX, HECW2, HHEX, HIC2, HIPK2, HMGB3, HNRNPH2, HOMER2, HS6ST1, HSPBAP1, HTR1F, HTR2A,
IGSF5, IRS1, ITGB8, ITPRIPL2, IVNS1ABP, JPH1, KATNBL1, KCNA4, KCNMB4, KDM7A, KIAA0930, KIAA1586, KIF21A, KLF14, KLF5, KLHL11, KLHL18, KLHL27, KLHL28, LASP1, LDLRAD3, LPIN2, LRG1, LRP2, LRRC8B,
LYVE1, MAGI2, MAK16, MAP2K6, MARVELD2, MBTD1, MCF2L, MEST, MFSD2A, MFSD6, MMP16, MOCS2, MPLKIP, MPZL2, MRTFB, MTDH, MYO1D, MYO5A, MYRF, NAA30, NAA50, NAP1L1, NAV3, NDFIP2, NECTIN3,
NEDD9, NET1, NEXMIF, NR4A2, NRAS, NSUN4, NTN4, NUAK1, NUFIP2, NXPE3, OCIAD2, ONECUT2, ORC4, OSBPL1A, OTOR, PAK5, PALM2, PALS1, PAN2, PCDH9, PCSK5, PDCD4, PDGFD, PEAK1, PEDS1,
PEDS1-UBE2V1, PGAP4, PGD, PHACTR2, PKHD1, PLCE1, PLCL2, PLEKHM3, PLXDC2, PNPT1, POTEG, POTEM, PPL, PPP3CA, PPP4R1L, PPP4R2, PPP6C, PRKD3, PRKX, PRPSAP2, PSAT1, PTGFR, PXN, QKI, QSER1,
RAB11FIP4, RAB14, RAB3C, RAD18, RAG1, RAPH1, RASA2, RASSF5, RC3H1, REV3L, REXO5, RFX3, RGPD3, RGPD4, RGPD5, RGPD6, RGPD8, RGS7, RHBDD1, RIMS1, RLIM, RNF170, RPA1, RPL36A-HNRNPH2, RPS6KB1,
RREB1, RRP7A, RSF1, RTKN, RUNX3, S1PR1, SAP30L, SCAMP3, SEC62, SEMA3A, SEMA6A, SERGEF, SERINC5, SFPQ, SHH, SIK2, SIKE1, SIRPA, SKP1, SLC26A2, SLC27A1, SLC38A2, SLC49A3, SLC7A1, SLC7A8,
SLC8A1, SLC8A3, SLITRK4, SLITRK6, SMAD3, SMAD5, SMIM15, SNTB2, SNX24, SNX27, SNX8, SOCS7, SOX9, SP9, SPOP, SPSB4, SPTLC2, SRGAP1, SRGAP2, SRSF10, ST6GALNAC3, STAM, SUGT1, SWAP70, TAOK1,
TBC1D12, TBC1D14, TBC1D15, TCF4, TENT2, TENT4B, TGFB2, TGFBR2, TLL1, TLR4, TM9SF4, TMCC3, TMEM167A, TMEM33, TMEM65, TNFRSF11B, TPM3, TRIM2, TSC22D2, TSPAN14, TTC14, TTC4, TULP4, TVP23C-CDRT4, U2AF2,
UBA6, UBE2V1, UBTD2, UBXN4, UGGT1, UHMK1, UNC119B, USP31, USP38, UXS1, VANGL1, VAPA, VASN, VEZF1, WDFY2, WDR73, XRN1, YES1, YTHDC1, YTHDF2, ZBTB33, ZBTB46, ZFYVE26, ZFYVE9, ZNF436,
ZNF451, ZNF704, ZRANB3
